# primary ovarian follicle growth

Organism: Danio rerio
Source: ZFIN single-gene phenotypes, by affected structure or process
Aspect: biological process

Increase in size of primary follicles including oocyte growth and granulosa and/or theca cell proliferation until more than one layer of granulosa cells is present (preantral follicle).

Genes whose perturbation gives this phenotype (1):
- figla (folliculogenesis specific bHLH transcription factor): (non-progressive) figla<umo14/umo14> (AB) ZDB-PUB-180906-10

Identifier: GO:0001545
Parent terms: is a ovulation cycle process; is a developmental growth; part of ovarian follicle development
